# Legg-Calve-Perthes Disease

Organism: Homo sapiens
Source: miEAA, HMDD precursor

microRNAs (1):
- hsa-mir-206
